Compound: (+)-TAXIFOLIN
Species: Homo sapiens
Database: DGIdb

Targets (4):
- EHMT2 (euchromatic histone lysine methyltransferase 2): DTC
- KDM4E (lysine demethylase 4E): DTC
- POLB (DNA polymerase beta): DTC
- POLI (DNA polymerase iota): DTC
